Organism: Homo sapiens
Source: miEAA, miRWalk GO mature

microRNAs (10):
- hsa-miR-423-3p
- hsa-let-7d-5p
- hsa-miR-374b-5p
- hsa-miR-26b-5p
- hsa-miR-24-3p
- hsa-miR-16-5p
- hsa-miR-484
- hsa-miR-218-5p
- hsa-miR-122-5p
- hsa-miR-361-5p

microRNA set: GO0006824 cobalt ion transport
